regulation of response to tumor cell
Macaca mulatta, Gene Ontology annotations

Any process that modulates the frequency, rate, or extent of a response to tumor cell.

Identifier: GO:0002834
Synonyms: regulation of response to tumour cell
Parent terms: is a regulation of response to biotic stimulus
Regulates: regulates response to tumor cell
Child terms with annotated genes: negative regulation of response to tumor cell (10); positive regulation of response to tumor cell (14); regulation of immune response to tumor cell (26)
Aspect: biological process
Evidence codes: IEA electronic annotation

Genes annotated directly (1):
- DAPK1 (death associated protein kinase 1): involved in, IEA

Further genes annotated to more specific terms (26):
- CRTAM (cytotoxic and regulatory T cell molecule)
- TNFRSF14 (TNF receptor superfamily member 14)
- USP5 (ubiquitin specific peptidase 5)
- NECTIN2 (nectin cell adhesion molecule 2)
- YWHAG (tyrosine 3-monooxygenase/tryptophan 5-monooxygenase activation protein gamma)
- AHR (aryl hydrocarbon receptor)
- TGFB1 (transforming growth factor beta 1)
- PVR (PVR cell adhesion molecule)
- IL12B (interleukin 12B)
- SLC22A13 (solute carrier family 22 member 13)
- FBXO38 (F-box protein 38)
- HRG (histidine rich glycoprotein)
- LOC714190 (poliovirus receptor homolog)
- CD160 (CD160 molecule)
- BTLA (B and T lymphocyte associated)
- MAPK3 (mitogen-activated protein kinase 3)
- MR1 (major histocompatibility complex, class I-related)
- PDCD1 (programmed cell death 1)
- CD274 (CD274 molecule)
- IL12A (interleukin 12A)
- CD226 (CD226 molecule)
- HAVCR2 (hepatitis A virus cellular receptor 2)
- PRKAA1 (protein kinase AMP-activated catalytic subunit alpha 1)
- IL4I1 (interleukin 4 induced 1)
- UFL1 (UFM1 specific ligase 1)
- LAG3 (lymphocyte activating 3)
